clathrin adaptor complex
Arabidopsis thaliana, Gene Ontology annotations

A membrane coat adaptor complex that links clathrin to a membrane.

Identifier: GO:0030131
Parent terms: is a AP-type membrane coat adaptor complex; part of clathrin coat
Child terms with annotated genes: AP-1 adaptor complex (8); AP-2 adaptor complex (4)
Aspect: cellular component
Evidence codes: IEA electronic annotation

Genes annotated directly: part of, IEA (12):
- alpha-ADR (alpha-adaptin)
- AT1G10730 (Clathrin adaptor complexes medium subunit family protein)
- AT2G20790 (clathrin adaptor complexes medium subunit family protein)
- AT4G11380 (Adaptin family protein)
- AT4G23460 (Adaptin family protein)
- AT4G24550 (Clathrin adaptor complexes medium subunit family protein)
- AT5G11490 (adaptin family protein)
- AT5G22780 (Adaptor protein complex AP-2, alpha subunit)
- AT5G46630 (Clathrin adaptor complexes medium subunit family protein)
- AT5G57460 (muniscin carboxy-terminal mu-like domain protein)
- HAP13 (Clathrin adaptor complexes medium subunit family protein)
- ZIP4

Further genes annotated to more specific terms (5):
- AP19 (associated protein 19)
- AT4G35410 (Clathrin adaptor complex small chain family protein)
- GAMMA-ADAPTIN 1 (gamma-adaptin 1)
- AT1G60070 (Adaptor protein complex AP-1, gamma subunit)
- AT1G47830 (SNARE-like superfamily protein)
